# abnormal long bone epiphyseal plate proliferative zone

Organism: Mus musculus (genes given as human orthologs)
Source: Harmonizome dataset MPO Gene-Phenotype Associations
Set type: phenotype
Association: gene-phenotype associations from phenotyping studies of knockout mice
Measurement: association by various assays depending on phenotype

any anomaly of the germinal layer of the epiphyseal plate where cells are actively dividing as well as producing extracellular matrix (Mammalian Phenotype Ontology, MP_0003662)

Genes (47):
ACP5 CAV1 CHAD COL10A1 COL11A1 COL27A1 COL2A1 COMP CREB3L2 CSF1R CSGALNACT1 EVC EVC2 EXT1 FGF18 FGFR3 FOS GALNS GGT1 GHR HSPG2 IGF1 IHH IRS1 LEP
LTBP3 MATN3 MGP MMP14 NFIX NPPC NPR2 NPR3 OPA3 PAPSS2 PHEX PTH1R PTHLH ROR2 RUNX2 SLC35D1 SLC39A13 SMARCAL1 THRA THRB TNFSF11 TWSG1

Link: http://www.informatics.jax.org/searches/Phat.cgi?id=MP:0003662
